Organism: Mus musculus
Source: Gene Ontology annotations
Aspect: biological process
Evidence codes: IBA biological aspect of ancestor; IDA direct assay; IEA electronic annotation; IGI genetic interaction; IMP mutant phenotype; ISO sequence orthology; ISS sequence or structural similarity

Genes annotated directly (14):
- Bdkrb1 (bradykinin receptor, beta 1): involved in, ISO; IEA
- Capn3 (calpain 3): involved in, IMP (occurs in skeletal muscle tissue) PMID:18676612
- Sri (sorcin): involved in, IMP PMID:22338092
- Abl1 (Abl proto-oncogene 1, non-receptor tyrosine kinase): acts upstream of or within, IGI with Cd19 (occurs in B cell) PMID:19228876
- Cd19 (CD19 antigen): acts upstream of or within, IGI with Abl1 (occurs in B cell) PMID:19228876 | involved in, IMP PMID:9382888; ISS; ISO
- Bax (BCL2-associated X protein): acts upstream of or within, IMP (positively regulates release of sequestered calcium ion into cytosol) PMID:15947791
- Npsr1 (neuropeptide S receptor 1): involved in, ISS; IBA; ISO
- Clec4b1 (C-type lectin domain family 4, member b1): acts upstream of or within, IDA PMID:12777403
- Thy1 (thymus cell antigen 1, theta): involved in, ISS; ISO
- Ntsr1 (neurotensin receptor 1): involved in, ISO; IEA
- Pdpk1 (3-phosphoinositide dependent protein kinase 1): involved in, IEA
- Gpr39 (G protein-coupled receptor 39): acts upstream of or within, IMP (positively regulates release of sequestered calcium ion into cytosol) PMID:23133519; IMP (occurs in hippocampal neuron) PMID:26375174
- Cxcr3 (C-X-C motif chemokine receptor 3): involved in, ISS; ISO
- Xcl1 (chemokine (C motif) ligand 1): involved in, ISS

Genes annotated directly: involved in, ISS; IEA; ISO (7):
Aplnr, Casq1, Cemip, Cxcl10, Cxcl9, F2r, Gper1

Genes annotated directly: involved in, ISO (10):
- Akap6 (A kinase anchor protein 6)
- Ednra (endothelin receptor type A)
- Il13 (interleukin 13)
- Lhcgr (luteinizing hormone/choriogonadotropin receptor)
- P2ry6 (pyrimidinergic receptor P2Y, G-protein coupled, 6)
- Plcg1 (phospholipase C, gamma 1)
- Ptgdr2 (prostaglandin D2 receptor 2)
- Snca (synuclein, alpha)
- Trdn (triadin)
- Trpc1 (transient receptor potential cation channel, subfamily C, member 1)

Genes annotated directly: involved in, IEA; ISO (5):
F2, Gsto1, Cx3cl1, F2rl3, Drd1

GO term: positive regulation of release of sequestered calcium ion into cytosol
Any process that activates or increases the frequency, rate or extent of the release into the cytosolic compartment of calcium ions sequestered in the endoplasmic reticulum or mitochondria.
Identifier: GO:0051281
Synonyms: positive regulation of cytosolic release of sequestered calcium ion (Ca2+); positive regulation of cytosolic release of stored calcium ion (Ca2+); positive regulation of release of stored calcium ion (Ca2+) into cytosol; up regulation of release of sequestered calcium ion into cytosol; up-regulation of release of sequestered calcium ion into cytosol; upregulation of release of sequestered calcium ion into cytosol
Parent terms: is a regulation of release of sequestered calcium ion into cytosol; is a positive regulation of calcium ion transmembrane transport
Regulates: positively regulates release of sequestered calcium ion into cytosol
